thrombotic thrombocytopenic purpura
Homo sapiens, Alliance of Genome Resources disease annotations

An acquired, congenital, or familial disorder caused by PLATELET AGGREGATION with THROMBOSIS in terminal arterioles and capillaries. Clinical features include THROMBOCYTOPENIA; HEMOLYTIC ANEMIA; AZOTEMIA; FEVER; and thrombotic microangiopathy. The classical form also includes neurological symptoms and end-organ damage, such as RENAL FAILURE.

Identifier: DOID:10772
Synonyms: congenital microangiopathic hemolytic anemia; congenital thrombotic thrombocytopenic purpura; deficiency of Upshaw factor; familial thrombotic microangiopathy; Familial Thrombotic Thrombocytopenia Purpura; Familial Thrombotic Thrombocytopenic Purpura
Parent terms: is a thrombophilia; is a Thrombocytopenic Purpura
Evidence codes: IAGP association of genotype and phenotype; IDA direct assay; IEA electronic annotation; IEP expression pattern; IMP mutant phenotype

Associated genes (6):
- ADAMTS13 (ADAM metallopeptidase with thrombospondin type 1 motif 13): implicated, IAGP PMID:11586351; IAGP PMID:18031293; IAGP; 2 more | implicated via orthology, IEA based on Adamts13 (Rno) | marker, IEP PMID:9129011
- CD36 (CD36 molecule (CD36 blood group)): marker, IEP PMID:7529543
- HLA-DQB1 (major histocompatibility complex, class II, DQ beta 1): implicated, IAGP PMID:19922436
- PROC (protein C, inactivator of coagulation factors Va and VIIIa): marker, IEP PMID:10936861
- TFPI (tissue factor pathway inhibitor): marker, IEP PMID:7740478
- VWF (von Willebrand factor): implicated, IMP PMID:26863353
